regulation of nematode male tail tip morphogenesis
Caenorhabditis elegans, Gene Ontology annotations

Any process that modulates the frequency, rate or extent of nematode male tail tip morphogenesis, the process in which the anatomical structure of the adult male tail tip is generated and organized.

Identifier: GO:0110037
Parent terms: is a regulation of anatomical structure morphogenesis
Regulates: regulates nematode male tail tip morphogenesis
Child terms with annotated genes: positive regulation of nematode male tail tip morphogenesis (34)
Aspect: biological process
Evidence codes: IMP mutant phenotype

Genes annotated directly (5):
- mab-23 (DM domain-containing protein mab-23): involved in, IMP PMID:22069471
- dmd-3 (Doublesex- and mab-3-related transcription factor dmd-3): involved in, IMP PMID:22069471; IMP PMID:30910805
- ast-1 (Transcription factor ast-1): involved in, IMP PMID:22069471
- unc-39 (Homeobox protein unc-39): involved in, IMP PMID:15282156
- lin-41 (Protein lin-41): involved in, IMP PMID:30910805

Further genes annotated to more specific terms (33):
- sma-3 (Dwarfin sma-3)
- vav-1 (Protein vav;Protein vav-1)
- bub-1 (Mitotic checkpoint serine/threonine-protein kinase bub-1)
- cdt-1 (CDT1 Geminin-binding domain-containing protein)
- daf-4 (Cell surface receptor daf-4;Serine/threonine-protein kinase receptor;receptor protein serine/threonine kinase)
- abcx-1 (ABC transporter family G domain-containing protein)
- sma-2 (Dwarfin sma-2;MH2 domain-containing protein)
- rcan-1 (Calcipressin-like protein)
- wht-5 (ABC transporter domain-containing protein)
- npp-3 (Nuclear Pore complex Protein)
- inx-13 (Innexin)
- mab-3 (Protein male abnormal 3)
- mix-1 (Mitotic chromosome and X-chromosome-associated protein mix-1)
- ptl-1 (Microtubule-associated protein)
- blmp-1 (B lymphocyte-induced maturation protein 1 homolog)
- ubc-12 (NEDD8-conjugating enzyme ubc-12)
- spg-7 (AFG3-like protein spg-7)
- lit-1 (Serine/threonine kinase NLK)
- rme-8 (J domain-containing protein)
- smc-4 (Structural maintenance of chromosomes protein 4)
- plk-1 (Serine/threonine-protein kinase plk-1)
- rpa-1 (putative replication factor A 73 kDa subunit)
- inx-12 (Innexin-12)
- smo-1 (Small ubiquitin-related modifier)
- nhr-25 (Nuclear hormone receptor family member nhr-25)
- nfya-1 (Nuclear transcription factor Y subunit nfya-1)
- nmy-2 (Myosin-11)
- arl-1 (ADP-ribosylation factor-like protein 1)
- egl-18 (Putative transcription factor egl-18)
- ran-3 (Regulator of chromosome condensation)
- nob-1 (Homeobox protein nob-1)
- cdc-42 (Cell division control protein 42 homolog)
- php-3 (Homeobox protein php-3)
